Organism: Candida albicans SC5314
Source: Gene Ontology annotations
Aspect: molecular function
Evidence codes: IBA biological aspect of ancestor; IEA electronic annotation

Genes annotated directly (3):
- REX3: enables, IEA; IBA
- CAALFM_C112440WA: enables, IEA; IBA
- CAALFM_C107090CA (uncharacterized protein): enables, IEA; IBA

Further genes annotated to more specific terms (30):
- APN2 (DNA-(apurinic or apyrimidinic site) lyase)
- CAALFM_C102390WA (DNA cross-link repair protein PSO2)
- CAALFM_C106800WA (decapping nuclease)
- CAALFM_C109070WA (poly(A)-specific ribonuclease)
- CAALFM_C112350WA (exosome catalytic subunit)
- CAALFM_C200690WA (uncharacterized protein)
- CAALFM_C206230WA (cleavage polyadenylation factor subunit)
- CAALFM_C404140WA (uncharacterized protein)
- CAALFM_C404670CA (uncharacterized protein)
- CAALFM_C601550CA (DNA-directed DNA polymerase gamma)
- CAALFM_C602580WA
- CAALFM_C703400CA (ATP-dependent RNA helicase)
- CAALFM_CR01550CA (3'-5'-exodeoxyribonuclease)
- CAALFM_CR04560CA (multifunctional nuclease)
- CAALFM_CR05010WA (crossover junction endodeoxyribonuclease)
- CCR4 (CCR4-NOT core exoribonuclease subunit)
- DEM1 (Dem1p)
- EXO1 (Rad2 family nuclease)
- KEM1
- MRE11 (MRX complex nuclease subunit)
- MSU1 (Msu1p)
- PIF1 (DNA helicase)
- POL2 (DNA polymerase epsilon catalytic subunit)
- POL3 (DNA-directed DNA polymerase delta)
- POP2 (CCR4-NOT core DEDD family RNase subunit)
- PSO2 (Pso2p)
- RAT1
- REX2 (Rex2p)
- RRP6 (exosome nuclease subunit)
- SSD1 (mRNA-binding translational repressor)

GO term: exonuclease activity
Catalysis of the hydrolysis of ester linkages within nucleic acids by removing nucleotide residues from the 3' or 5' end.
Identifier: GO:0004527
Parent terms: is a nuclease activity; is a hydrolase activity, acting on ester bonds
Child terms with annotated genes: phosphodiesterase I activity (1); DNA exonuclease activity (11); RNA exonuclease activity (17); 3'-5' exonuclease activity (20); 5'-3' exonuclease activity (9)
